# hereditary renal cell carcinoma

Organism: Rattus norvegicus
Source: Rat Genome Database disease ontology annotations
Further genes annotated only to more specific terms: 4962
Evidence codes: ISO sequence orthology

Genes annotated directly (1):
- Parp1 (poly (ADP-ribose) polymerase 1): ISO from ClinVar

Identifier: DOID:4455
Synonyms: familial renal carcinoma; familial renal cell carcinoma
Parent terms: is a renal cell carcinoma
Child terms with annotated genes: nonpapillary renal cell carcinoma (4963)
